Cell type: Muscle cells, Muscle
Species: Mus musculus
Database: singleCellBase
Subtypes: Mature skeletal muscle; Muscle stem cells; Smooth muscle cells
Papers: Single-Cell Analysis of the Muscle Stem Cell Hierarchy Identifies Heterotypic Communication Signals Involved in Skeletal Muscle Regeneration | Temporal Dynamics and Heterogeneity of Cell Populations during Skeletal Muscle Regeneration | Degenerative and regenerative pathways underlying Duchenne muscular dystrophy revealed by single-nucleus RNA sequencing
Tissue: Muscle

Markers, PMID 32160558 (1):
- Acta1 (actin alpha 1, skeletal muscle)

Markers, PMID 32160558 (1):
Pax7

Markers, PMID 32248062 (2):
Myod1, Pax7

Markers, PMID 33148801 (1):
Pax7

Markers, PMID 32160558 (1):
Myl9

Markers, PMID 33148801 (1):
Myh11
